Therapeutic Target Database, clinical trial target

Drugs by highest clinical status
Phase 1/2: ONO-7475; MK-2461 (inhibitor)
Phase 1: ONO-7475 (inhibitor); MRX-2843; PF-07265807; INCB81776; RXDX-106
Investigative: UNC2025; UNC569; G749 (inhibitor); LDC1267 (inhibitor)

Function: Regulates many physiological processes including cell survival, migration, differentiation, and phagocytosis of apoptotic cells (efferocytosis). Ligand binding at the cell surface induces autophosphorylation of MERTK on its intracellular domain that provides docking sites for downstream signaling molecules. Following activation by ligand, interacts with GRB2 or PLCG2 and induces phosphorylation of MAPK1, MAPK2, FAK/PTK2 or RAC1. MERTK signaling plays a role in various processes such as macrophage clearance of apoptotic cells, platelet aggregation, cytoskeleton reorganization and engulfment. Functions in the retinal pigment epithelium (RPE) as a regulator of rod outer segments fragments phagocytosis. Plays also an important role in inhibition of Toll-like receptors (TLRs)-mediated innate immune response by activating STAT1, which selectively induces production of suppressors of cytokine signaling SOCS1 and SOCS3. Receptor tyrosine kinase that transduces signals from the extracellular matrix into the cytoplasm by binding to several ligands including LGALS3, TUB, TULP1 or GAS6.
EC number: EC 2.7.10.1
Class: Kinase
Synonyms: Receptor tyrosine kinase MerTK; Proto-oncogene c-Mer
Gene: MERTK
Target: Tyrosine-protein kinase Mer (MERTK)
